GO term: nitrite reductase (NADH) activity
Species: Escherichia coli K-12
Database: Gene Ontology annotations
Description: Catalysis of the reaction: NH4+ + 3 NAD+ + 2 H2O = nitrite + 3 NADH + 5 H+.
Identifier: GO:0106316
Parent terms: is a nitrite reductase [NAD(P)H] activity
Aspect: molecular function
Evidence codes: IDA direct assay; IEA electronic annotation; IMP mutant phenotype

Genes annotated directly (2):
- nirB (nitrite reductase (NADH) large subunit): enables, IDA PMID:7030314; IEA
- nirD (nitrite reductase (NADH) small subunit): contributes to, IDA PMID:1435259; IMP PMID:1435259; IMP PMID:34323689 | enables, IEA
